# Sp5 (trans-acting transcription factor 5)

Organism: Mus musculus
Source: TFLink, small- and large-scale evidence

Targets (967):
Cd52, Socs2, Fzd2, Glra1, Trim41, Maoa, Resf1, Zbtb37, Urah, Lmnb1, Stx16, Tbl1xr1, Pycr3, Wiz, Fgfr1op2, Npm3, Thra, Pbx1, Socs3, Krt24, Mfsd2b, Vgll3, AW551984, Rarg, Lmbrd2,
Cops6, Spire2, Rbx1, Dkk1, Layn, Fbxo36, Trrap, Nfe2l2, Mnt, Plp1, Otud1, Mfge8, Rbpms, Prex1, Llgl1, Hoxb9, Tmem63c, Map2k4, Glis2, Lrp1, Plcd3, Aplnr, Arhgap29, Tmem184a, Mepce,
Nucks1, Kank2, Mbd2, Phyhd1, Tgif2, Grsf1, Klf10, Dok1, Pdp1, Tubg1, Zfp367, Mrpl32, Dusp3, Plxnc1, Timmdc1, Crtap, Pdlim1, Fbxo41, Pdk1, Amot, Hid1, Them4, Bmp4, Fundc1, Hs3st1,
Pam, Flrt2, Lyrm4, Has3, Arhgef17, Ndufb3, Igsf10, Osbpl10, Tmem45a, Snhg11, Spred2, Jph4, Pnkd, Dennd11, Ada, Znrf3, Agps, Esam, Map2, C1ql4, Psap, Nopchap1, Ralgapa2, Pipox, Rnf114,
Cplane2, Ppif, Ldlrap1, Mtmr4, Pigw, Fnbp1, Mdk, Ahdc1, Lrrc8d, Septin2, Pik3cd, Llgl2, Lrrc63, Sp6, Hspb9, Tmem26, Large2, Sema3f, Smarce1, Fads2, Cpt1c, Pias3, Kcnq1, Dtx4, Nmnat3,
Dst, Rasgrp2, Zp3, Pkd1, Hdac5, Plin2, Rab43, Mybl2, Mtf2, Bcap31, Spmip8, Slc17a5, Zfp36, Homer3, Shroom3, Zfp946, Crocc, Usp43, Pip4k2b, Dand5, Chst15, Arhgap1, Mgarp, Cep70, Hs6st1,
Thrap3, Palld, Fgfr4, Abhd17c, Cripto, Spry4, Fndc10, Islr, Plekhg5, Nr6a1, Usp31, Gigyf2, Atl2, Med26, Ndrg2, Gm11733, Cst3, Dok4, Zfp408, Sbk2, 6330409D20Rik, Pex5l, Srrm4, Calm2, Slc2a1,
Zfp524, Ccnd2, Gja5, Pdzd2, Psma2, E2f1, Nyap1, Srl, Cyyr1, Fgf4, Anapc7, Elmo3, Gng13, Arrb2, Pef1, Gdf1, Kcnj3, Klhdc10, Lratd1, Yap1, Ints6, Scarb1, Hycc2, Kmt5c, Ap1g2,
1700001O22Rik, Eif1a, Cyp3a13, Cep170b, Mafb, Rasal2, Sinhcaf, Osbpl8, H4c1, Retreg3, Tbx3, Nadk, Pygo2, Spint2, Magi1, Tmcc1, Rab38, Stk32a, Smg1, Ripply1, Hibadh, Vps37b, Tmem240, Slc30a3, Tsga10,
Tmeff1, Nme4, Ern1, Pias1, Dnai1, Tmem192, Ikzf2, Dgkz, S100pbp, Rnf135, C2cd2, Pld6, Ogfrl1, Prkar1b, Tppp, Rtn4, Usp27x, Cdkn1a, Slc2a13, Mospd1, Plag1, Axl, Mbd6, Kcne5, Kctd15,
Gpr157, Dock9, 2900026A02Rik, Nudt7, Usp22, Dpm1, Hpcal1, Tpd52, Atp9b, Gcnt1, Qsox2, Gm2a, Cdkl3, Akr1c19, Nhsl1, Taok3, Mrnip, B4galt7, Mtss2, Khnyn, Mapk9, Apbb1, Raph1, Wwtr1, Anxa7,
Prickle1, Sox11, Sema6d, Esd, Foxn3, Gata6, Pawr, Wdr77, Sh2d3c, Ptpn6, Ttc7, Zdhhc20, Cltc, Tmem158, Atp2a3, Gmfg, Rflna, Ifitm1, Sptb, Tcn2, Taf8, Lsp1, Etv5, Tspan17, Scaf1,
Ccndbp1, Ip6k2, Man1c1, Tmem63a, Ralbp1, Snx6, Adamts9, Lrba, Sp5, Tmem63b, Lman1, Usp2, Eddm13, Tmem132c, Fam114a1, Prdm4, Rnf31, Mybphl, Slc8a2, Agpat2, Acot11, Tmem123, Slc9a3, Ca14, Chrnb4,
Ccng2, Vgll4, Prdm9, Tns1, Eva1b, Wipf3, Arpc5l, Wfikkn1, Shcbp1l, Mpc2, Lef1, Eno2, Srms, Anks1, Cbln3, Vangl1, Slc1a5, Inpp5k, Actr2, Gja1, Map1lc3a, Icosl, Sbk1, Ccdc92, Dut,
Trib1, Mxd3, Hivep1, Rab3il1, Cpz, Trim21, Map3k14, Ccdc71, Tpbgl, Lemd1, Poc1a, Adipor2, Prr5l, Atpaf2, Tmem151a, Pip4p2, Acads, Exo5, Kctd5, Cdc50b, Ncam1, Pskh1, Plekhg2, Igf2r, Brd2,
Gsn, Slco4a1, Dab2ip, Elf1, Bag3, Gfra2, Mme, Usp12, Ctbp2, Lsm14b, Chsy3, Ndrg1, Col13a1, Zfpm1, Lrp2, Htra1, Trip10, Cdkn2aip, Cpeb2, Mfap3l, Pkib, Impdh2, Tmub1, Gga2, Zswim6,
Zfp462, Vamp4, Acy1, 4930579F01Rik, Fbxw8, Adam19, Gdi1, Cib1, Tmem132d, Hspbp1, Tmprss2, Cthrc1, Atr, Spata2l, Ost4, Zic3, Vps13d, Lonp1, Rgs12, Xylt1, Kcnb1, Hoxb13, Ddx20, Dpp6, Optn,
Emilin1, Gm20715, Nub1, Cerkl, Fzd10, Tmtc2, Add3, Epha2, Ccdc40, Ptk7, Uba3, Notch3, Ephb3, Scube3, Trp53bp1, Cers1, Megf8, Tiam1, Fars2, Crym, Coxfa4l2, Ripk2, Pitx3, Traf4, Gabra4,
Smoc2, Dusp11, Fgf15, Gid4, Elk4, Fgfr2, Stat5a, Atg10, Uhrf1, Calcoco1, Pou5f1, Nectin2, Nectin3, Rps6ka3, Naprt, Setd1a, Fhod3, Lrrk1, Abl2, Gpc5, Scrt1, Top6bl, Snx21, Mfsd6l, Gatad2a,
Mpst, Syn2, Lrrc8e, Zc3hc1, Tpm2, Slc13a2, Tnfaip8, Acp5, Cpq, Phlpp2, Nbea, Clcn2, Ogfod2, Bola2, Zbtb20, Tc2n, Tmem139, Trim62, Pard3, Rrbp1, Gdpgp1, Gas2l1, Afg3l2, Itprid2, Hdlbp,
Mphosph6, Fbxo43, Apoe, Atp13a3, Prr29, Zfp185, Ggnbp2, Mov10, Chchd7, Adamts6, Adgrg1, Crabp2, Mfap3, Pou2f1, Dnaaf5, Tle6, Trim6, Unc5a, Itga2b, Slc8b1, Gpat4, Lamc1, Bcam, Irx2, Zfp551,
Rufy4, Fstl1, Dok5, C2cd2l, Gm9955, Nbeal1, Rps15a, Dlc1, Btbd2, Hmg20b, Neurog1, Itpka, Shmt1, Cnpy1, Tex15, Paqr8, Edn2, Septin9, Moxd1, Col18a1, Sox21, Cul4a, Klhl36, Mbtd1, Sox7,
Tzmp1, Uap1l1, Ing2, Galk2, Nbeal2, Mycn, Ube2e1, Rwdd3, Has2, Adprh, Lhx5, Gjc1, Tox2, Sox12, Il17rc, Rassf2, Pabpc1, Pbx2, Rnf44, Rassf4, Cln6, Prox1, Foxp2, Gabrb3, Mcf2l,
Pcid2, Tjp2, Or2z9, Eomes, Plekhh2, Ypel1, Grip1, Marchf9, Etv1, Tspan14, Loxl3, Cers5, Cldn1, Nkx2-1, Eea1, Tead2, Alox5ap, Rab22a, Zfp281, Mlf2, Rab11fip1, Nt5e, Sowahc, P2ry2, Ptafr,
Tst, Tcea1, Nes, Myadm, Zfp804b, Nckap5l, Lypd1, Mapk1, Mmp28, Myl2, Tnfrsf12a, Ankk1, Nmb, Osbpl3, Rbm38, Fam169b, Mims2, Lrrc38, Myo19, Ptpn4, Vasp, Numbl, Spsb1, Raly, Srpk1,
Smox, Ssh2, Baz1b, Pabpc4, Arf1, Trappc9, Col16a1, Espn, Efhc1, Adra2b, Zfp664, Bri3, Tob2, Cgn, Zfp467, Cbx7, Crmp1, Slc16a9, Mertk, Atp5mc3, Manea, Cd300lg, Dstn, Syne2, Setx,
Mindy2, Ubxn1, Carmil1, Nrtn, Bin1, Mtcl1, Rabgap1, Acsl1, Macrod2, Gja4, Krt19, Zfp688, Zic4, 4930544D05Rik, Ppp1r9b, Mtres1, Arl4c, A830031A19Rik, Phldb1, Nfkbiz, Fiz1, Zfp652, Kazn, Ell3, Arhgap28,
Fbxl3, Gnai2, Tppp3, Camsap3, Mall, Eepd1, Unc119, Itga1, Clic4, Plec, Igf2bp3, Vkorc1l1, Slc3a2, Angel1, Anxa11, Fbrsl1, Slc30a10, Ankle1, Mmd, Atp2c2, Lrrk2, Rbfox2, Ropn1l, Tmem198, Fscn1,
Cyp46a1, Chaf1b, Galk1, Atp5pb, Tlr2, Igsf1, Six1, Dcaf6, Adgrb1, Calm1, Slc22a5, Cimip4, Jarid2, Dll4, Xylt2, Ildr1, Tmem119, Cd82, Ldb1, Pcgf5, Gm14137, Smim43, Polr2h, Foxd2, E2f5,
Cyrib, Slc48a1, Arhgef2, Arhgap12, Auts2, Lrrfip1, Fbxo21, Bhlha15, Fbln1, Plcxd1, Arhgap18, Fnip2, Sertad1, Fam114a2, Rbm15b, Tbc1d14, Ncor2, Dcakd, Sirpa, Tef, Fam110d, Mapk8ip2, Ttc9b, Etv4, Garnl3,
Caprin2, Slc29a3, Taf11, Mst1r, Kdelr2, Abcd1, Tpst2, Eva1c, Kmt2a, Hexa, Narf, Gab2, Ddr1, Foxo6, Tcea3, Ift57, Elovl6, Cpm, Trip12, Camsap1, Sipa1, Lama5, Mef2c, Kif26a, Adamts16,
Marf1, Set, Tnk2, Atoh1, Hif1a, Dhx35, Eif6, Snx30, Bmp7, Gse1, Lama1, Cpne3, Ing4, Eloa, Faap100, Sntb2, Skp2, Usp37, Fgfr1, Tshz3, Utf1, Fmo5, Zfp36l2, Timm50, Nfia,
Zfp687, Amz2, Mapk8, Kcnq3, Oaf, Tsc1, Rif1, Cdkn2d, Rbpj, Ttyh1, Pde4b, Calm3, Lrrn4, Cmtm6, Tgfbr3, Mrc2, Fam43b, Ccdc9, Mthfr, Trim29, Pald1, Kcnn2, Cacnb3, Grb2, F3,
Cmss1, Ppdpf, Tcte2, Gxylt1, B3gnt5, Yars1, Csnk2a1, Ctnnal1, S1pr3, Ywhaz, Zfp385a, Ctdsp2, Plpp3, Ptprz1, Hmgxb4, Wdr45b, Sulf1, Atp11b, Snapc2, Cxcl12, Osr2, Zfp36l1, Ctif, Zfp703, Hsp90ab1,
Vax2, Tbc1d16, Amotl2, Rassf10, Nanog, Col8a1, Syne1, Itga3, Slk, Nkiras2, Rps19, Emx2, Pter, Tmed7, Fhl3, Speg, Ifi27l2a, Psme2, Gpr75, Vav2, Apbb2, Slc2a3, Svop, Tyro3, L1td1,
Wdr76, Ctnnbl1, Gpr21, Ncf2, Chpf, Tsc22d4, Ly6e, Grb7, Bcl3, Fbxl19, Asxl1, Klhdc8b, Tpi1, Itgb5, Ust, Greb1, Six5, Dap3, Bend5, Lhfpl5, Nt5c2, Serpina3i, Kdm3a, Sema6a, Myb,
Tmx4, Macf1, Uchl1, Kctd6, Gdf6, Gas1, Adamts15, Dennd4c, Cpeb1, Naalad2, Mettl18, Fgfr3, Brsk1, Fev, Crybg2, Sult5a1, Smagp, Paqr5, Tfdp2, Acbd4, Atosb, Inppl1, Pdzk1, Naaa, Tesk1,
Sqor, Atp2b4, Tma16, Tfr2, Ajuba, Nradd, Pgf, Hyi, Fzd7, Notch1, Ogfr, Copg2, Glipr2, Slc29a1, Plk3, Ier3, Cacnb2, S1pr1, Slc29a4, Ube2ql1, Rgs3, Cttnbp2, Adcy3, Arid3a, Prss8,
Slco5a1, Arhgef1, Pkm, Gprin1, Lcp1, Dync1h1, Metrnl, Qdpr, Arhgap39, Med6, Frmd6, Mrpl14, Gfod1, Golm2, Aim2, Slc12a4, Slc60a2c
